Organism: Homo sapiens
Source: miEAA, GO Annotations indirect mature

microRNAs (136):
- hsa-miR-3187-5p
- hsa-miR-455-3p
- hsa-miR-92a-3p
- hsa-miR-30c-5p
- hsa-miR-548ai
- hsa-miR-3620-3p
- hsa-miR-599
- hsa-miR-196a-3p
- hsa-miR-24-2-5p
- hsa-miR-335-5p
- hsa-miR-6895-3p
- hsa-miR-6818-3p
- hsa-miR-548g-3p
- hsa-miR-5587-5p
- hsa-miR-561-3p
- hsa-miR-3616-3p
- hsa-miR-302c-3p
- hsa-miR-593-3p
- hsa-miR-3977
- hsa-miR-615-3p
- hsa-miR-211-5p
- hsa-miR-548ag
- hsa-miR-17-3p
- hsa-miR-3120-3p
- hsa-miR-3190-5p
- hsa-miR-147a
- hsa-miR-5590-3p
- hsa-miR-24-1-5p
- hsa-miR-6815-5p
- hsa-miR-548aj-5p
- hsa-miR-339-5p
- hsa-miR-6732-3p
- hsa-miR-4252
- hsa-miR-16-5p
- hsa-miR-548g-5p
- hsa-miR-548aw
- hsa-miR-216a-5p
- hsa-miR-4803
- hsa-miR-541-5p
- hsa-miR-106b-5p
- hsa-miR-548c-3p
- hsa-miR-6849-3p
- hsa-miR-10a-5p
- hsa-miR-508-5p
- hsa-miR-4793-5p
- hsa-miR-215-5p
- hsa-miR-1283
- hsa-miR-5192
- hsa-miR-5189-5p
- hsa-miR-3117-5p
- hsa-miR-3667-3p
- hsa-miR-5189-3p
- hsa-miR-218-5p
- hsa-miR-324-5p
- hsa-miR-6818-5p
- hsa-miR-9-3p
- hsa-miR-6870-3p
- hsa-miR-4786-5p
- hsa-miR-5196-3p
- hsa-miR-3161
- hsa-miR-5683
- hsa-miR-6860
- hsa-miR-6880-5p
- hsa-miR-3934-5p
- hsa-miR-185-5p
- hsa-miR-4260
- hsa-miR-661
- hsa-miR-30a-5p
- hsa-miR-5699-3p
- hsa-miR-5703
- hsa-miR-1285-3p
- hsa-miR-501-5p
- hsa-miR-3145-3p
- hsa-miR-4798-3p
- hsa-miR-30b-5p
- hsa-miR-612
- hsa-miR-124-3p
- hsa-miR-6867-5p
- hsa-miR-570-5p
- hsa-miR-21-5p
- hsa-miR-4434
- hsa-miR-939-3p
- hsa-miR-1227-5p
- hsa-miR-4644
- hsa-miR-548at-5p
- hsa-miR-652-3p
- hsa-miR-6865-3p
- hsa-miR-4421
- hsa-miR-3926
- hsa-let-7b-5p
- hsa-miR-26b-5p
- hsa-miR-26a-5p
- hsa-miR-4464
- hsa-miR-451b
- hsa-miR-548ba
- hsa-miR-484
- hsa-miR-4699-3p
- hsa-miR-766-3p
- hsa-miR-1292-3p
- hsa-miR-6835-3p
- hsa-miR-6784-3p
- hsa-miR-4422
- hsa-miR-4306
- hsa-miR-6862-3p
- hsa-miR-6512-3p
- hsa-miR-548x-5p
- hsa-miR-4793-3p
- hsa-miR-196a-5p
- hsa-miR-3680-5p
- hsa-miR-1468-3p
- hsa-miR-520f-3p
- hsa-miR-204-5p
- hsa-miR-548av-3p
- hsa-miR-10b-5p
- hsa-miR-548s
- hsa-miR-548f-5p
- hsa-miR-4516
- hsa-miR-6865-5p
- hsa-miR-4748
- hsa-miR-192-5p
- hsa-miR-7703
- hsa-miR-552-3p
- hsa-miR-329-5p
- hsa-miR-7702
- hsa-miR-142-5p
- hsa-miR-19a-3p
- hsa-miR-513a-5p
- hsa-miR-30e-5p
- hsa-miR-30d-5p
- hsa-miR-486-3p
- hsa-miR-4684-5p
- hsa-miR-646
- hsa-miR-6720-5p
- hsa-miR-4531
- hsa-miR-19b-3p
- hsa-miR-6802-5p

microRNA set: fatty acid elongation, monounsaturated fatty acid (GO:0034625)
